Organism: Homo sapiens
Source: Harmonizome dataset TISSUES Text-mining Tissue Protein Expression Evidence Scores
Set type: tissue
Association: protein-tissue associations from automated text-mining of biomedical literature
Measurement: association by text-mining

Genes (129):
- ZC3H18 (zinc finger CCCH-type containing 18)
- TTC29 (tetratricopeptide repeat domain 29)
- LSM12 (LSM12 homolog)
- POLR2L (RNA polymerase II, I and III subunit L)
- VPS41 (VPS41 subunit of HOPS complex)
- SMARCA1 (SNF2 related chromatin remodeling ATPase 1)
- MOB1B (MOB kinase activator 1B)
- POLR2I (RNA polymerase II subunit I)
- PCYT2 (phosphate cytidylyltransferase 2, ethanolamine)
- ISCA2 (iron-sulfur cluster assembly 2)
- NDUFA1 (NADH:ubiquinone oxidoreductase subunit A1)
- MTPAP (mitochondrial poly(A) polymerase)
- PGS1 (phosphatidylglycerophosphate synthase 1)
- TIMM17A (translocase of inner mitochondrial membrane 17A)
- RPL24 (ribosomal protein L24)
- MOB1A (MOB kinase activator 1A)
- TRIM55 (tripartite motif containing 55)
- TKTL2 (transketolase like 2)
- POLR2E (RNA polymerase II, I and III subunit E)
- POLR2G (RNA polymerase II subunit G)
- AURKB (aurora kinase B)
- CRK (CRK proto-oncogene, adaptor protein)
- ANAPC4 (anaphase promoting complex subunit 4)
- CDC23 (cell division cycle 23)
- BOP1 (BOP1 ribosomal biogenesis factor)
- XRN2 (5'-3' exoribonuclease 2)
- CDK12 (cyclin dependent kinase 12)
- ANAPC11 (anaphase promoting complex subunit 11)
- PIGB (phosphatidylinositol glycan anchor biosynthesis class B)
- CETN1 (centrin 1)
- CCNB2 (cyclin B2)
- NEK1 (NIMA related kinase 1)
- POLI (DNA polymerase iota)
- PRMT6 (protein arginine methyltransferase 6)
- CPSF1 (cleavage and polyadenylation specific factor 1)
- CPSF3 (cleavage and polyadenylation specific factor 3)
- HNRNPF (heterogeneous nuclear ribonucleoprotein F)
- SEC63 (SEC63 protein translocation regulator)
- SEC61A1 (SEC61 translocon subunit alpha 1)
- NME1-NME2 (NME1-NME2 readthrough)
- DNAH8 (dynein axonemal heavy chain 8)
- ASAP1 (ArfGAP with SH3 domain, ankyrin repeat and PH domain 1)
- PIGT (phosphatidylinositol glycan anchor biosynthesis class T)
- PPP5C (protein phosphatase 5 catalytic subunit)
- KCNK3 (potassium two pore domain channel subfamily K member 3)
- PEX14 (peroxisomal biogenesis factor 14)
- STRBP (spermatid perinuclear RNA binding protein)
- NME2 (NME/NM23 nucleoside diphosphate kinase 2)
- CDC16 (cell division cycle 16)
- TRIM63 (tripartite motif containing 63)
- ODC1 (ornithine decarboxylase 1)
- TBPL1 (TATA-box binding protein like 1)
- PRODH (proline dehydrogenase 1)
- CDC27 (cell division cycle 27)
- AARS1 (alanyl-tRNA synthetase 1)
- DDX47 (DEAD-box helicase 47)
- GZMK (granzyme K)
- PEX19 (peroxisomal biogenesis factor 19)
- TKT (transketolase)
- CYP51A1 (cytochrome P450 family 51 subfamily A member 1)
- NEK2 (NIMA related kinase 2)
- SMARCA4 (SWI/SNF related BAF chromatin remodeling complex subunit ATPase 4)
- SMARCA2 (SWI/SNF related BAF chromatin remodeling complex subunit ATPase 2)
- RAB2A (RAB2A, member RAS oncogene family)
- TAMALIN (trafficking regulator and scaffold protein tamalin)
- PRMT5 (protein arginine methyltransferase 5)
- PGLS (6-phosphogluconolactonase)
- SMOX (spermine oxidase)
- DNM2 (dynamin 2)
- MVK (mevalonate kinase)
- SLC46A1 (solute carrier family 46 member 1)
- CACNA1H (calcium voltage-gated channel subunit alpha1 H)
- TF (transferrin)
- GLRX (glutaredoxin)
- GADD45G (growth arrest and DNA damage inducible gamma)
- DUT (deoxyuridine triphosphatase)
- PGAM2 (phosphoglycerate mutase 2)
- NDUFS8 (NADH:ubiquinone oxidoreductase core subunit S8)
- PRMT1 (protein arginine methyltransferase 1)
- CDC6 (cell division cycle 6)
- PGAM1 (phosphoglycerate mutase 1)
- BPGM (bisphosphoglycerate mutase)
- IL31RA (interleukin 31 receptor A)
- ADD1 (adducin 1)
- CETN3 (centrin 3)
- ACTA2 (actin alpha 2, smooth muscle)
- PGD (phosphogluconate dehydrogenase)
- CCNE1 (cyclin E1)
- GAPDH (glyceraldehyde-3-phosphate dehydrogenase)
- WEE1 (WEE1 G2 checkpoint kinase)
- APOE (apolipoprotein E)
- WARS1 (tryptophanyl-tRNA synthetase 1)
- PLK1 (polo like kinase 1)
- PRSS1 (serine protease 1)
- PFKM (phosphofructokinase, muscle)
- UNG (uracil DNA glycosylase)
- EPGN (epithelial mitogen)
- SCX (scleraxis bHLH transcription factor)
- PTMS (parathymosin)
- CR1 (complement C3b/C4b receptor 1 (Knops blood group))
- APEH (acylaminoacyl-peptide hydrolase)
- MARS1 (methionyl-tRNA synthetase 1)
- PTPRD (protein tyrosine phosphatase receptor type D)
- PTPN12 (protein tyrosine phosphatase non-receptor type 12)
- MGAM (maltase-glucoamylase)
- HMGA1 (high mobility group AT-hook 1)
- EIF4G1 (eukaryotic translation initiation factor 4 gamma 1)
- GOLPH3 (golgi phosphoprotein 3)
- RACK1 (receptor for activated C kinase 1)
- MAP2K1 (mitogen-activated protein kinase kinase 1)
- HNRNPDL (heterogeneous nuclear ribonucleoprotein D like)
- NDUFA5 (NADH:ubiquinone oxidoreductase subunit A5)
- GFER (growth factor, augmenter of liver regeneration)
- FKBP1A (FKBP prolyl isomerase 1A)
- HNRNPC (heterogeneous nuclear ribonucleoprotein C)
- OGDH (oxoglutarate dehydrogenase)
- LBR (lamin B receptor)
- CCL8 (C-C motif chemokine ligand 8)
- TCHH (trichohyalin)
- RPIA (ribose 5-phosphate isomerase A)
- PTPN11 (protein tyrosine phosphatase non-receptor type 11)
- ARSA (arylsulfatase A)
- CNR1 (cannabinoid receptor 1)
- ELAVL1 (ELAV like RNA binding protein 1)
- AMD1 (adenosylmethionine decarboxylase 1)
- ATP12A (ATPase H+/K+ transporting non-gastric alpha2 subunit)
- ATP4A (ATPase H+/K+ transporting subunit alpha)
- SLC6A1 (solute carrier family 6 member 1)
- PTPN1 (protein tyrosine phosphatase non-receptor type 1)

Gene set: procyclic form
African trypanosomes have a digenetic life cycle, which includes growth in the bloodstream and tissue spaces of a mammalian host and several distinct developmental stages, including the procyclic form, in an insect host, Glossina spp., tsetse fly. (BRENDA Tissue and Enzyme Source Ontology, BTO_0001122)
